Set: WAIST CIRCUMFERENCE VARIANCE
Species: Homo sapiens
Database: Enrichr library GWAS Catalog 2025
Set type: genes mapped to variants associated with a trait
Resource: https://www.ebi.ac.uk/gwas

Genes (16):
- ABT1 (activator of basal transcription 1)
- ALKAL2 (ALK and LTK ligand 2)
- ATP2A1 (ATPase sarcoplasmic/endoplasmic reticulum Ca2+ transporting 1)
- BLTP3A (bridge-like lipid transfer protein family member 3A)
- CCDC92 (coiled-coil domain containing 92)
- FTO (FTO alpha-ketoglutarate dependent dioxygenase)
- GIPR (gastric inhibitory polypeptide receptor)
- GNPDA2 (glucosamine-6-phosphate deaminase 2)
- KLF14 (KLF transcription factor 14)
- MC4R (melanocortin 4 receptor)
- PPARG (peroxisome proliferator activated receptor gamma)
- RNF5 (ring finger protein 5)
- SEC16B (SEC16 homolog B, endoplasmic reticulum export factor)
- STX1B (syntaxin 1B)
- TFAP2B (transcription factor AP-2 beta)
- TMEM18 (transmembrane protein 18)
